# AC004967.7

Organism: Homo sapiens
Source: miEAA, NPInter precursor

microRNAs (3):
- hsa-mir-107
- hsa-mir-150
- hsa-mir-29c
